# Severe Toxoplasma infection

Organism: Homo sapiens
Source: Human Phenotype Ontology gene annotations

Toxoplasmosis is a widespread parasitic infection that is frequently asymptomatic in immunocompetent patients. However, this obligate intracellular protozoan parasite can evade the immune system and persist for the life of its host in cyst form, predominantly in the brain, retina, and muscles. Reactivation of latent cysts may occur when the immune system fails to maintain cytokine pressure, which mainly relies on gamma interferon (IFN-gamma). Toxoplasmosis is a life-threatening infection in immunocompromised patients (ICPs).

Genes with this phenotype in their diseases (2):
- BLM (BLM RecQ like helicase): Bloom syndrome (ORPHA:125, occasional)
- IL12RB1 (interleukin 12 receptor subunit beta 1): Mendelian susceptibility to mycobacterial diseases due to complete IL12RB1 deficiency (ORPHA:319552, very rare)

Identifier: HP:0020105
Synonyms: Disseminated toxoplasmosis; Invasive toxoplasmosis; Severe toxoplasmosis
Parent terms: is a Unusual Toxoplasma infection
